GO term: trans-L-3-hydroxyproline dehydratase activity
Species: Danio rerio
Database: Gene Ontology annotations
Description: Catalysis of the reaction: trans-L-3-hydroxyproline = 1-pyrroline-2-carboxylate + H2O + H+.
Identifier: GO:0050346
Parent terms: is a hydro-lyase activity
Aspect: molecular function
Evidence codes: IEA electronic annotation

Genes annotated directly (1):
- l3hypdh (trans-L-3-hydroxyproline dehydratase): enables, IEA
